abetalipoproteinemia
Mus musculus, Alliance of Genome Resources disease annotations

A hypolipoproteinemia that is characterized by an inability to fully absorb dietary fats, cholesterol and fat-soluble vitamins, has material basis in an autosomal recessive disorder of lipid metabolism that has material basis in mutation in the microsomal triglyceride transfer protein that catalyzes the transport of lipids and is required in the secretion of BETA-LIPOPROTEINS.

Identifier: DOID:1386
Synonyms: ABETALIPOPROTEINAEMIA; ABL; Bassen Kornzweig disease; Bassen Kornzweig Syndrome; betalipoprotein deficiency disease; betalipoprotein deficiency diseases
Parent terms: is a autosomal recessive disease; is a hypolipoproteinemia; is a hypobetalipoproteinemia; is a acanthocytosis
Evidence codes: IEA electronic annotation

Associated genes (1):
- Mttp (microsomal triglyceride transfer protein): implicated via orthology, IEA based on MTTP (Hsa)
